Phenotype: Developmental cataract
Species: Homo sapiens
Database: Human Phenotype Ontology gene annotations
Description: A cataract that occurs congenitally as the result of a developmental defect, in contrast to the majority of cataracts that occur in adulthood as the result of degenerative changes of the lens.
Identifier: HP:0000519
Synonyms: Bilateral congenital cataracts; Cataract, congenital; Clouding of the lens of the eye at birth; Congenital cataract; Congenital cataracts; Congenital cataracts, bilateral
Parent terms: is a Cataract; is a Ocular anterior segment dysgenesis

Genes with this phenotype in their diseases (159):
- CAV1: partial lipodystrophy, congenital cataracts, and neurodegeneration syndrome (OMIM:606721, 2/3)
- SIL1: Marinesco-Sjogren syndrome (OMIM:248800, 30/30)
- RPL18: Diamond-Blackfan anemia (ORPHA:124, very rare)
- MT-ND1: MELAS syndrome (OMIM:540000)
- PAX6: Peters anomaly (OMIM:604229)
- RET: pheochromocytoma (OMIM:171300)
- BFSP2: cataract 12 multiple types (OMIM:611597)
- NUP188: sandestig-stefanova syndrome (OMIM:618804, 2/2)
- EPG5: Vici syndrome (OMIM:242840)
- PIK3C2A: oculocerebrodental syndrome (OMIM:618440, 5/5); Oculoskeletodental syndrome (ORPHA:557003, frequent)
- RPS19: Diamond-Blackfan anemia (ORPHA:124, very rare)
- CHD6 (chromodomain helicase DNA binding protein 6): Hallermann-Streiff syndrome (ORPHA:2108, very frequent)
- ERCC6: Cockayne syndrome type 2 (OMIM:133540, 8/14); Cockayne syndrome type 2 (ORPHA:90322, occasional)
- HMX1: oculoauricular syndrome (OMIM:612109, 2/2)
- HEATR3 (HEAT repeat containing 3): Diamond-Blackfan anemia (ORPHA:124, very rare)
- KIF1B: pheochromocytoma (OMIM:171300)
- TKT: transketolase deficiency (OMIM:617044, 2/5)
- ALDH18A1: cutis laxa, autosomal dominant 3 (OMIM:616603, 6/8); Autosomal dominant cutis laxa (ORPHA:90348, occasional); Autosomal dominant spastic paraplegia type 9B (ORPHA:447757, occasional); 1 more
- ABCA2: intellectual developmental disorder with poor growth and with or without seizures or ataxia (OMIM:618808, 1/3)
- TBC1D20: Warburg micro syndrome 4 (OMIM:615663, 7/7)
- RPS7: Diamond-Blackfan anemia (ORPHA:124, very rare)
- RAB3GAP1: Warburg micro syndrome 1 (OMIM:600118); Martsolf Syndrome 2 (OMIM:619420, 2/2)
- MT-ND6: MELAS syndrome (OMIM:540000)
- TARS1 (threonyl-tRNA synthetase 1): Trichothiodystrophy (ORPHA:33364, occasional)
- MAF: Aymé-Gripp syndrome (ORPHA:1272, frequent); Ayme-Gripp syndrome (OMIM:601088, 14/15)
- CRYAB: cataract 16 multiple types (OMIM:613763, occasional)
- MT-TC: MELAS syndrome (OMIM:540000)
- MT-TH: MELAS syndrome (OMIM:540000)
- BEST1: autosomal dominant vitreoretinochoroidopathy (OMIM:193220)
- ELN: Autosomal dominant cutis laxa (ORPHA:90348, occasional)
- PSMC3: deafness, cataract, impaired intellectual development, and polyneuropathy (OMIM:619354, 3/3)
- CRYGD: cataract 4 multiple types (OMIM:115700)
- CTDP1: congenital cataracts-facial dysmorphism-neuropathy syndrome (OMIM:604168)
- MT-TV: MELAS syndrome (OMIM:540000)
- COL4A5: X-linked Alport syndrome (OMIM:301050)
- MT-CO3: MELAS syndrome (OMIM:540000)
- VPS4A: cerebellar hypoplasia-intellectual disability-congenital microcephaly-dystonia-anemia-growth retardation syndrome (OMIM:619273, 4/5)
- CRYBB2: cataract 3 multiple types (OMIM:601547)
- COL18A1: Knobloch syndrome 1 (OMIM:267750, 8/15)
- RPS29: Diamond-Blackfan anemia (ORPHA:124, very rare)
- PHGDH: 3-phosphoglycerate dehydrogenase deficiency, infantile/juvenile form (ORPHA:79351, occasional); PHGDH deficiency (OMIM:601815)
- MT-CYB (mitochondrially encoded cytochrome b): MELAS syndrome (OMIM:540000)
- GCNT2: cataract 13 with adult I phenotype (OMIM:116700)
- RPL9: Diamond-Blackfan anemia (ORPHA:124, very rare)
- RPL35: Diamond-Blackfan anemia (ORPHA:124, very rare)
- TMEM127 (transmembrane protein 127): pheochromocytoma (OMIM:171300)
- RPL35A: Diamond-Blackfan anemia (ORPHA:124, very rare)
- RPS24: Diamond-Blackfan anemia (ORPHA:124, very rare)
- RPL31 (ribosomal protein L31): Diamond-Blackfan anemia (ORPHA:124, very rare)
- CRYGC: cataract 2, multiple types (OMIM:604307)
- DOCK6: Adams-Oliver syndrome 2 (OMIM:614219, occasional)
- PEX11B: peroxisome biogenesis disorder 14B (OMIM:614920, 2/2)
- ETFDH: multiple acyl-CoA dehydrogenase deficiency (OMIM:231680)
- RPL27: Diamond-Blackfan anemia (ORPHA:124, very rare)
- RPS26: Diamond-Blackfan anemia (ORPHA:124, very rare)
- RPL26: Diamond-Blackfan anemia (ORPHA:124, very rare)
- MT-TL1: MELAS syndrome (OMIM:540000)
- RIC1: Catifa syndrome (OMIM:618761, 7/8)
- RPS28: Diamond-Blackfan anemia (ORPHA:124, very rare)
- ATOH7: Persistent hyperplastic primary vitreous (ORPHA:91495, frequent)
- LONP1: CODAS syndrome (OMIM:600373)
- MT-TS1: MELAS syndrome (OMIM:540000)
- ARPC4: developmental delay, language impairment, and ocular abnormalities (OMIM:620141, 1/7)
- EHMT1: Kleefstra syndrome due to a point mutation (ORPHA:261652, very rare)
- MAX: pheochromocytoma (OMIM:171300)
- RPS15A: Diamond-Blackfan anemia (ORPHA:124, very rare)
- ERCC3 (ERCC excision repair 3, TFIIH core complex helicase subunit): Trichothiodystrophy (ORPHA:33364, occasional)
- MT-TQ: MELAS syndrome (OMIM:540000)
- RPL8: Diamond-Blackfan anemia (ORPHA:124, very rare)
- MT-TS2: MELAS syndrome (OMIM:540000)
- IDH1: Metaphyseal chondromatosis with D-2-hydroxyglutaric aciduria (ORPHA:99646, occasional)
- MED25 (mediator complex subunit 25): Basel-Vanagaite-Smirin-Yosef syndrome (ORPHA:464738, frequent)
- COL4A1: brain small vessel disease 1 with or without ocular anomalies (OMIM:175780, very rare)
- HYCC1: leukodystrophy, hypomyelinating, 5 (OMIM:610532, 10/10); Hypomyelination-congenital cataract syndrome (ORPHA:85163, very frequent)
- PITX3: cataract 11 multiple types (OMIM:610623, 2/2)
- RECQL4: Rothmund-Thomson syndrome type 2 (ORPHA:221016, occasional)
- RPL15 (ribosomal protein L15): Diamond-Blackfan anemia (ORPHA:124, very rare)
- SMC5: Atelis syndrome 2 (OMIM:620185, 1/4)
- FBLN5: Autosomal dominant cutis laxa (ORPHA:90348, occasional)
- NHS: Nance-Horan syndrome (OMIM:302350)
- ERCC8: Cockayne syndrome type 2 (ORPHA:90322, occasional)
- RAB3GAP2: Martsolf syndrome 1 (OMIM:212720, 1/1); Warburg micro syndrome 2 (OMIM:614225)
- CRYGB: cataract 39 multiple types (OMIM:615188, 7/7)
- OCRL: oculocerebrorenal syndrome (OMIM:309000)
- MT-TW: MELAS syndrome (OMIM:540000)
- LSS: cataract 44 (OMIM:616509, 4/4)
- UBE2A (ubiquitin conjugating enzyme E2 A): X-linked intellectual disability, Nascimento type (ORPHA:163956, occasional)
- TELO2: TELO2-related intellectual disability-neurodevelopmental disorder (ORPHA:488642, occasional)
- KCNA4: microcephaly, cataracts, impaired intellectual development, and dystonia with abnormal striatum (OMIM:618284, 4/4)
- COL4A4: X-linked Alport syndrome (OMIM:301050)
- KCTD1: scalp-ear-nipple syndrome (OMIM:181270, occasional)
- HSPG2: Dyssegmental dysplasia, Silverman-Handmaker type (ORPHA:1865, occasional)
- SEC31A: neurodevelopmental disorder with spastic quadriplegia, optic atrophy, seizures, and structural brain anomalies (OMIM:618651, 2/2)
- CRYAA: cataract 9 multiple types (OMIM:604219)
- ANAPC1: Rothmund-Thomson syndrome type 1 (ORPHA:221008, frequent)
- GTF2H5: Trichothiodystrophy (ORPHA:33364, occasional); trichothiodystrophy 3, photosensitive (OMIM:616395, 1/1)
- PEX7: rhizomelic chondrodysplasia punctata type 1 (OMIM:215100)
- SNUPN: muscular dystrophy, limb-girdle, autosomal recessive 29 (OMIM:620793, 6/18)
- EPHA2: cataract 6 multiple types (OMIM:116600)
- PIGY: hyperphosphatasia with impaired intellectual development syndrome 6 (OMIM:616809, 2/2)
- GTPBP2: Jaberi-Elahi syndrome (OMIM:617988, 1/3)
- RPL11: Diamond-Blackfan anemia (ORPHA:124, very rare)
- ADA2: Diamond-Blackfan anemia (ORPHA:124, very rare)
- IARS2: Cataract-growth hormone deficiency-sensory neuropathy-sensorineural hearing loss-skeletal dysplasia syndrome (ORPHA:436174, very frequent)
- ERCC1 (ERCC excision repair 1, endonuclease non-catalytic subunit): Cockayne syndrome type 2 (ORPHA:90322, occasional)
- ATAD3A: pontocerebellar hypoplasia, hypotonia, and respiratory insufficiency syndrome, neonatal lethal (OMIM:618810); Harel-Yoon syndrome (OMIM:617183, 2/8)
- SUPT7L: FISCHER-ZIRNSAK PROGEROID SYNDROME (OMIM:621130, 1/1)
- RPL5: Diamond-Blackfan anemia (ORPHA:124, very rare)
- MT-TF: MELAS syndrome (OMIM:540000)
- POMT1: muscular dystrophy-dystroglycanopathy (congenital with impaired intellectual development), type B, 1 (OMIM:613155, occasional)
- FAM111A: autosomal dominant Kenny-Caffey syndrome (OMIM:127000); Autosomal dominant Kenny-Caffey syndrome (ORPHA:93325, occasional)
- CRYBB3: cataract 22 multiple types (OMIM:609741)
- RAB18: Warburg micro syndrome 3 (OMIM:614222)
- GFER: Congenital cataract-progressive muscular hypotonia-hearing loss-developmental delay syndrome (ORPHA:330054, frequent); congenital cataract-progressive muscular hypotonia-hearing loss-developmental delay syndrome (OMIM:613076)
- SIPA1L3: cataract 45 (OMIM:616851)
- MT-ND5: MELAS syndrome (OMIM:540000)
- CRYBA1: cataract 10 multiple types (OMIM:600881)
- ENTPD1: hereditary spastic paraplegia 64 (OMIM:615683, occasional)
- MT-TL2: MELAS syndrome (OMIM:540000)
- MAFA: Islet Cell Adenomatosis (OMIM:147630, 4/24)
- NAA60: basal ganglia calcification, idiopathic, 9, autosomal recessive (OMIM:620786, 1/10)
- GATA1: Diamond-Blackfan anemia (ORPHA:124, very rare)
- RPS10: Diamond-Blackfan anemia (ORPHA:124, very rare)
- VHL: pheochromocytoma (OMIM:171300)
- MT-TK: MELAS syndrome (OMIM:540000)
- AARS1: Trichothiodystrophy (ORPHA:33364, occasional)
- CRYBB1: cataract 17 multiple types (OMIM:611544)
- ERCC2: cerebrooculofacioskeletal syndrome 2 (OMIM:610756, 1/1); Trichothiodystrophy (ORPHA:33364, occasional)
- CRYBA2: cataract 42 (OMIM:115900)
- RPS20: Diamond-Blackfan anemia (ORPHA:124, very rare)
- PNPT1: Combined oxidative phosphorylation defect type 13 (ORPHA:319514, occasional)
- GTF2E2: Trichothiodystrophy (ORPHA:33364, occasional)
- FAM177A1: neurodevelopmental disorder with white matter abnormalities and gait disturbance (OMIM:621152, 1/6)
- MSMO1: microcephaly-congenital cataract-psoriasiform dermatitis syndrome (OMIM:616834, 1/1)
- NDP (norrin cystine knot growth factor NDP): Persistent hyperplastic primary vitreous (ORPHA:91495, frequent)
- ETFB: multiple acyl-CoA dehydrogenase deficiency (OMIM:231680)
- ETFA: multiple acyl-CoA dehydrogenase deficiency (OMIM:231680)
- BCOR: microphthalmia, syndromic 2 (OMIM:300166, 3/3)
- PEX5: rhizomelic chondrodysplasia punctata type 5 (OMIM:616716, 4/4)
- COL4A3: X-linked Alport syndrome (OMIM:301050)
- LARGE1 (LARGE xylosyl- and glucuronyltransferase 1): muscular dystrophy-dystroglycanopathy (congenital with brain and eye anomalies), type A6 (OMIM:613154, 1/2)
- CARS1: Trichothiodystrophy (ORPHA:33364, occasional)
- NEU1: Congenital sialidosis type 2 (ORPHA:93400, occasional)
- DBR1: Trichothiodystrophy (ORPHA:33364, occasional)
- MIR204: familial progressive retinal dystrophy-iris coloboma-congenital cataract syndrome (OMIM:616722)
- FZD4: Persistent hyperplastic primary vitreous (ORPHA:91495, frequent)
- TSR2: Diamond-Blackfan anemia (ORPHA:124, very rare)
- SLC33A1: Huppke-Brendel syndrome (OMIM:614482, 5/5)
- AGK: Sengers syndrome (OMIM:212350); cataract 38 (OMIM:614691, 3/3)
- LMNA: Atypical Werner syndrome (ORPHA:79474, occasional)
- MT-CO1: MELAS syndrome (OMIM:540000)
- MED16: Guillouet-Gordon syndrome (OMIM:621220, 2/2)
- KMT2C (lysine methyltransferase 2C): Kleefstra syndrome due to a point mutation (ORPHA:261652, very rare)
- RNF113A (ring finger protein 113A): Trichothiodystrophy (ORPHA:33364, occasional)
- MPLKIP: Trichothiodystrophy (ORPHA:33364, occasional)
- MT-CO2: MELAS syndrome (OMIM:540000)
- RPS27: Diamond-Blackfan anemia (ORPHA:124, very rare)
- DPAGT1: DPAGT1-CDG (ORPHA:86309, frequent)
- RPS17: Diamond-Blackfan anemia (ORPHA:124, very rare)
